SLC2A8 (Homo sapiens): relations recorded in curated interaction databases

SLC2A8 interacts with AGPAT2 (BioGRID) [PMID 33961781]; ANKRD13A (BioGRID) [PMID 33961781]; ANKRD26 (BioGRID) [PMID 35271311]; AP1B1 (BioGRID) [PMID 16723738]; AP2A2 (BioGRID) [PMID 16723738]; AP2B1 (BioGRID) [PMID 16723738]; ARMC6 (IntAct/BioGRID) [PMID 28514442]; BDKRB2 (IntAct/BioGRID) [PMID 28298427]; C2CD2 (BioGRID) [PMID 33961781]; CD79A (IntAct/BioGRID) [PMID 28514442, 33961781]; CHCHD6 (BioGRID) [PMID 33961781]; CHIA (IntAct/BioGRID) [PMID 26186194, 28514442, 33961781]; CLEC2D (IntAct/BioGRID) [PMID 28514442, 33961781]; CLEC4A (BioGRID) [PMID 33961781]; CRISP3 (BioGRID) [PMID 33961781]; DHRS9 (IntAct/BioGRID) [PMID 26186194, 28514442, 33961781]; FAF1 (BioGRID) [PMID 33961781]; FOLH1 (BioGRID) [PMID 33961781]; GLG1 (BioGRID) [PMID 33961781]; GOLGA5 (BioGRID) [PMID 33961781]; GPR17 (BioGRID) [PMID 33961781]; HNF4A (BIND) [PMID 14988562]; HSPA1A (BioGRID) [PMID 33961781]; HSPA1B (BioGRID) [PMID 33961781]; HSPA7 (BioGRID) [PMID 33961781].
SLC2A8 interacts with IARS1 (BioGRID) [PMID 35271311]; IMMT (BioGRID) [PMID 33961781]; KLK8 (IntAct/BioGRID) [PMID 26186194, 28514442, 33961781]; LAMP1 (BioGRID) [PMID 35271311]; MAX (BIND) [PMID 12808131]; MINDY2 (IntAct/BioGRID) [PMID 26186194, 28514442, 33961781]; MTFP1 (BioGRID) [PMID 33961781]; MTX2 (BioGRID) [PMID 33961781]; MTX3 (BioGRID) [PMID 33961781]; OSBPL8 (BioGRID) [PMID 33961781]; PFKFB4 (BioGRID) [PMID 33961781]; PRKAG1 (IntAct/BioGRID) [PMID 26186194, 28514442]; REEP5 (BioGRID) [PMID 33961781]; REEP6 (BioGRID) [PMID 33961781]; RPL38 (BioGRID) [PMID 35271311]; SAMM50 (BioGRID) [PMID 33961781]; SLC25A40 (BioGRID) [PMID 33961781]; SNX9 (BioGRID) [PMID 35271311]; STX17 (BioGRID) [PMID 33961781]; TIMM23 (IntAct/BioGRID) [PMID 28514442]; TM9SF3 (BioGRID) [PMID 33961781]; TMEM263 (BioGRID) [PMID 33961781]; TMEM41B (BioGRID) [PMID 33961781]; TUBB8 (BioGRID) [PMID 33961781].